Organism: Homo sapiens
Source: PTMsigDB
Category: kinase substrate sites from in vitro kinase-to-phosphosite screens

Substrates and sites (115):
- CAPZB (capping actin protein of muscle Z-line subunit beta): S245
- RPS20 (ribosomal protein S20): T6
- DDX24 (DEAD-box helicase 24): S288
- EIF5 (eukaryotic translation initiation factor 5): T227
- TPI1 (triosephosphate isomerase 1): T173
- H1-4 (H1.4 linker histone, cluster member): T18
- RPL8 (ribosomal protein L8): S14; T143
- EIF5A (eukaryotic translation initiation factor 5A): S15; S23; T9; T17
- EIF3G (eukaryotic translation initiation factor 3 subunit G): T190
- TUFM (Tu translation elongation factor, mitochondrial): T430; T433
- RAB13 (RAB13, member RAS oncogene family): S164
- EEF1D (eukaryotic translation elongation factor 1 delta): T125
- ILF3 (interleukin enhancer binding factor 3): T188
- RPL18 (ribosomal protein L18): S140
- EPRS1 (glutamyl-prolyl-tRNA synthetase 1): T745
- MTA2 (metastasis associated 1 family member 2): S433; T453
- NT5C2 (5'-nucleotidase, cytosolic II): S389
- SF3A1 (splicing factor 3a subunit 1): S508
- RPS27L (ribosomal protein S27 like): S11
- MAPRE1 (microtubule associated protein RP/EB family member 1): S140
- HSP90AB1 (heat shock protein 90 alpha family class B member 1): S164; T637
- HNRNPUL1 (heterogeneous nuclear ribonucleoprotein U like 1): S398; T393
- MYL6B (myosin light chain 6B): T101
- RUVBL2 (RuvB like AAA ATPase 2): T3; T7
- ACTN4 (actinin alpha 4): S507
- CTNNBL1 (catenin beta like 1): S8
- SNRPD1 (small nuclear ribonucleoprotein D1 polypeptide): T57
- RPL17 (ribosomal protein L17): S111
- RACGAP1 (Rac GTPase activating protein 1): T251
- YWHAZ (tyrosine 3-monooxygenase/tryptophan 5-monooxygenase activation protein zeta): T232; T205
- PKM (pyruvate kinase M1/2): S77; T454; T80
- HNRNPU (heterogeneous nuclear ribonucleoprotein U): T535; T563; T513
- POLD2 (DNA polymerase delta 2, accessory subunit): S15
- RPS4X (ribosomal protein S4 X-linked): S204; T184
- H3-5 (H3.5 histone): T45
- RPL29 (ribosomal protein L29): T151
- DNAJC9 (DnaJ heat shock protein family (Hsp40) member C9): S215
- PPIA (peptidylprolyl isomerase A): S51
- Q16637-4: T25; T37
- RPL30 (ribosomal protein L30): T93
- RPS6 (ribosomal protein S6): S6; T10
- TPM3 (tropomyosin 3): T5
- GEMIN5 (gem nuclear organelle associated protein 5): S854
- G3BP1 (G3BP stress granule assembly factor 1): S253
- LUC7L2 (LUC7 like 2, pre-mRNA splicing factor): T17
- SLK (STE20 like kinase): T1202
- NOP2 (NOP2 nucleolar protein): S40
- LARS1 (leucyl-tRNA synthetase 1): T721
- RPL3 (ribosomal protein L3): T189
- CCT5 (chaperonin containing TCP1 subunit 5): S51
- TUBB4B (tubulin beta 4B class IVb): T55
- ANXA1 (annexin A1): T136; T227
- SNRPC (small nuclear ribonucleoprotein polypeptide C): T11; T14
- GAPDH (glyceraldehyde-3-phosphate dehydrogenase): S151; T154; T177
- RPS17 (ribosomal protein S17): S113; S115
- TUBA1C (tubulin alpha 1c): T361
- RPS28 (ribosomal protein S28): S39; S41
- MYH9 (myosin heavy chain 9): T1151; T1155
- RPS18 (ribosomal protein S18): T60
- PHGDH (phosphoglycerate dehydrogenase): S14; T78; T361
- RPL19 (ribosomal protein L19): S122
- ENO1 (enolase 1): T100
- RPS8 (ribosomal protein S8): S159
- PSMD1 (proteasome 26S subunit, non-ATPase 1): T799
- TUBB6 (tubulin beta 6 class V): T72
- EIF2S3 (eukaryotic translation initiation factor 2 subunit gamma): S410; T41
- PPA1 (inorganic pyrophosphatase 1): T246
- PA2G4 (proliferation-associated 2G4): T386
- YWHAE (tyrosine 3-monooxygenase/tryptophan 5-monooxygenase activation protein epsilon): T208; T114
- TPM4 (tropomyosin 4): T237
- BAG3 (BAG cochaperone 3): T242
- HSPA8 (heat shock protein family A (Hsp70) member 8): S221; T222
- RPS11 (ribosomal protein S11): T6
- ANXA5 (annexin A5): S116; T200; T111
- PABPC1 (poly(A) binding protein cytoplasmic 1): T379
- SFN (stratifin): T175
- PEBP1 (phosphatidylethanolamine binding protein 1): S109; T101
- PCBP1 (poly(rC) binding protein 1): S111
- RPL26 (ribosomal protein L26): S12
- RPS2 (ribosomal protein S2): T230; T285
- KRT18 (keratin 18): T404
- TJP1 (tight junction protein 1): T1087
- HNRNPA2B1 (heterogeneous nuclear ribonucleoprotein A2/B1): T159; T140
- RPL13 (ribosomal protein L13): S97
- HSPD1 (heat shock protein family D (Hsp60) member 1): S67; T61; T105
- Q58FF6: S34
- ANXA2 (annexin A2): T163
- CKB (creatine kinase B): S128
- SLC7A5 (solute carrier family 7 member 5): T45
- ACTB (actin beta): T203; T229
- CCT2 (chaperonin containing TCP1 subunit 2): T474; T246
- EEF1E1 (eukaryotic translation elongation factor 1 epsilon 1): S8
- HNRNPH1 (heterogeneous nuclear ribonucleoprotein H1): S281
- YWHAG (tyrosine 3-monooxygenase/tryptophan 5-monooxygenase activation protein gamma): T210
- VBP1 (VHL binding protein 1): S157
- MCM4 (minichromosome maintenance complex component 4): T859
- HNRNPM (heterogeneous nuclear ribonucleoprotein M): S594; S598
- CCT8 (chaperonin containing TCP1 subunit 8): S143
- TKT (transketolase): S3
- UBA1 (ubiquitin like modifier activating enzyme 1): T642
- Q5VTE0: S224; T226; T227
- FASN (fatty acid synthase): T1999
- LRRFIP1 (LRR binding FLII interacting protein 1): T82
- PSMD4 (proteasome 26S subunit ubiquitin receptor, non-ATPase 4): S358
- RRP1B (ribosomal RNA processing 1B): S404
- ALDOA (aldolase, fructose-bisphosphate A): T119
- TARS1 (threonyl-tRNA synthetase 1): T657
- NUCLEOLIN (nucleolin multifunctional protein): S595; T587; T464
- ARIH1 (ariadne RBR E3 ubiquitin protein ligase 1): S517
- HSP90AA1 (heat shock protein 90 alpha family class A member 1): S476; T109; T624; T495
- NAP1L4 (nucleosome assembly protein 1 like 4): T58
- RPS29 (ribosomal protein S29): S9
- IMPDH2 (inosine monophosphate dehydrogenase 2): S426
- RPL11 (ribosomal protein L11): T43; T46
- SRP14 (signal recognition particle 14): S84

Kinase: TNIK (TRAF2 and NCK interacting kinase)
